Disease: Usher syndrome, type 1M
Species: Homo sapiens
Database: GenCC gene-disease validity submissions
Identifier: MONDO:0032841

Genes (1):
- ESPN (espin): limited (unknown, Labcorp Genetics (formerly Invitae)) PMID:29572253; limited (autosomal recessive, G2P) PMID:29572253
